Structure: barbel
Species: Danio rerio
Database: Alliance of Genome Resources curated wild-type expression
Description: Surface structure which is a tactile structure found in the branchial region. Barbels are covered with epidermis rich in taste buds, and are innervated by branches of the cranial nerves.
Identifier: ZFA:0000622
Synonyms: barble
Parent terms: is a anatomical entity; is a surface structure; part of integument; part of head
Child terms with annotated genes: maxillary barbel (7)
Aspect: zebrafish anatomy

Genes expressed here (30):
- ccl33.2 (chemokine (C-C motif) ligand 33, duplicate 2): (Adult, RNA in situ) PMID:29760055
- ccl33.3 (chemokine (C-C motif) ligand 33, duplicate 3): (Adult, RNA in situ) PMID:29760055
- gna11a (G protein subunit alpha 11a): (Adult, RT-PCR) PMID:21242316
- gna11b (G protein subunit alpha 11b): (Adult, RT-PCR) PMID:21242316
- gna12a (G protein subunit alpha 12a): (Adult, RT-PCR) PMID:21242316
- gna13a (G protein subunit alpha 13a): (Adult, RT-PCR) PMID:21242316
- gna13b (G protein subunit alpha 13b): (Adult, RT-PCR) PMID:21242316
- gna14 (G protein subunit alpha 14): (Adult, RT-PCR) PMID:21242316
- gna14a (G protein subunit alpha 14a): (Adult, RT-PCR) PMID:21242316
- gna15.1 (G protein subunit alpha 15, tandem duplicate 1): (Adult, RT-PCR) PMID:21242316
- gna15.2 (G protein subunit alpha 15, tandem duplicate 2): (Adult, RT-PCR) PMID:21242316
- gna15.4 (G protein subunit alpha 15, tandem duplicate 4): (Adult, RT-PCR) PMID:21242316
- gnai1 (G protein subunit alpha i1): (Adult, RT-PCR) PMID:21242316
- gnai2a (G protein subunit alpha i2a): (Adult, RT-PCR) PMID:21242316
- gnai2b (G protein subunit alpha i2b): (Adult, RT-PCR) PMID:21242316
- gnai3 (G protein subunit alpha i3): (Adult, RT-PCR) PMID:21242316
- gnaia (guanine nucleotide binding protein (G protein), alpha inhibiting activity polypeptide a): (Adult, RT-PCR) PMID:21242316
- gnal2 (guanine nucleotide binding protein (G protein), alpha activating activity polypeptide, olfactory type 2): (Adult, RT-PCR) PMID:21242316
- gnas (GNAS complex locus): (Adult, RT-PCR) PMID:21242316
- gnav1 (guanine nucleotide binding protein (G protein) alpha v1): (Adult, RT-PCR) PMID:21242316
- gnaz (G protein subunit alpha z): (Adult, RT-PCR) PMID:21242316
- icn (ictacalcin): (Adult, RT-PCR) PMID:18275604
- icn2 (ictacalcin 2): (Adult, RT-PCR) PMID:18275604
- paqr5b (progestin and adipoQ receptor family member Vb): (Adult, RT-PCR) PMID:26108469
- s100a10a (S100 calcium binding protein A10a): (Adult, RT-PCR) PMID:18275604
- s100b (S100 calcium binding protein, beta (neural)): (Adult, RT-PCR) PMID:18275604
- s100s (S100 calcium binding protein S): (Adult, RT-PCR) PMID:18275604
- s100t (S100 calcium binding protein T): (Adult, RT-PCR) PMID:18275604
- s100z (S100 calcium binding protein Z): (Adult, RT-PCR) PMID:18275604
- trpm5 (transient receptor potential cation channel, subfamily M, member 5): (Adult, RT-PCR) PMID:17885593; (Adult, RNA in situ) PMID:17885593; 1 more

Further genes annotated to more specific terms (7):
- fgfr1a (fibroblast growth factor receptor 1a)
- etv4 (ETS variant transcription factor 4)
- fgfr3 (fibroblast growth factor receptor 3)
- fgfr2 (fibroblast growth factor receptor 2)
- fgfr1b (fibroblast growth factor receptor 1b)
- il17rd (interleukin 17 receptor D)
- fgfr4 (fibroblast growth factor receptor 4)
